Organism: Homo sapiens
Source: Probes & Drugs

Targets (13):
- HTR1A (5-hydroxytryptamine receptor 1A): biochemical pActivity 6.3
- HTR2C (5-hydroxytryptamine receptor 2C): biochemical pActivity 6.0
- HTR1D (5-hydroxytryptamine receptor 1D): biochemical pActivity 6.0
- ADRA1A (adrenoceptor alpha 1A): biochemical pActivity 6.0
- DRD3 (dopamine receptor D3): biochemical pActivity 8.89; cellular pActivity 8.8
- ADRA2A (adrenoceptor alpha 2A): biochemical pActivity 6.4
- HTR1B (5-hydroxytryptamine receptor 1B): biochemical pActivity 6.0
- DRD1 (dopamine receptor D1): biochemical pActivity 6.0
- DRD2 (dopamine receptor D2): biochemical pActivity 7.03; cellular pActivity 6.2
- HTR2A (5-hydroxytryptamine receptor 2A): biochemical pActivity 6.0
- HTR2B (5-hydroxytryptamine receptor 2B): biochemical pActivity 6.0
- SIGMAR1 (sigma receptor chaperone 1): biochemical pActivity 6.8
- DRD5 (dopamine receptor D5): biochemical pActivity 6.0

Compound: GR218231
